Disease: immunodysregulation with variable immunodeficiency and autoimmunity
Species: Caenorhabditis elegans
Database: Alliance of Genome Resources disease annotations
Description: An immune system disease characterized by variable manifestations ranging from immunodeficiency, including recurrent respiratory infections and chronic fungal or viral infections often associated with lymphopenia and hypogammaglobulinemia, to features of a primary immune regulatory disorder, including autoimmunity, autoinflammation, lymphoproliferation, systemic lupus erythematosus, and EBV-associated hemophagocytic lymphohistiocytosis, that has material basis in putative loss-of-function mutation in the IKZF2 gene on chromosome 2q34.
Identifier: DOID:0070797
Synonyms: IMDIA; immunodysregulation with variable immunodeficiency and autoimmunity
Parent terms: is a autosomal dominant disease; is a autosomal recessive disease; is a immune system disease
Evidence codes: IEA electronic annotation

Associated genes (1):
- ztf-16 (Zinc finger protein ztf-16): implicated via orthology, IEA based on IKZF2 (Hsa)
